Organism: Homo sapiens
Source: Human Phenotype Ontology gene annotations

Genes with this phenotype in their diseases (1):
- CYP19A1 (cytochrome P450 family 19 subfamily A member 1): Aromatase excess syndrome (ORPHA:178345, very frequent)

Phenotype: Increased serum estrone
An elevation above normal limits of the concentration of estrone in the circulation.
Identifier: HP:0025139
Parent terms: is a Abnormal serum estrone
